Gene set: mNPC K27me3 17603471
Species: Mus musculus
Database: Enrichr library ESCAPE
Study: PMID:17603471
Set type: gene sets from embryonic stem cell studies: binding targets, perturbation responses, interactions and screen hits
Resource: http://www.maayanlab.net/ESCAPE/

Genes (676):
4831426I19RIK, A4galt, Abcg1, Ablim2, Acan, Ccr9, Adamts2, Adamts8, Adgrb1, Adgre4, Adora1, Adora2b, Adra2b, Adra2c, Adrb3, Ahnak, AI661453, Ajm1, Ak5, Aldh1a2, Alk, Alx1, Alx3, Amer3, Amigo2,
Ankrd33b, Ankrd34b, Ankrd63, Ap3b2, Arg2, Arhgap44, Arid3c, Ascl2, Bnc1, Asic2, Atoh1, Atp12a, Atp2b2, Atp2b3, Atp6v1c2, Atp7b, B3gnt7, B4galnt2, Baiap2l1, BC005764, BC020535, BC021891, Bcam, Bcl11a, Bdnf, Bhlhe22,
Bhlhe23, Bicdl1, Bik, Blk, Bmf, Bmi1, Bmp4, Bmp6, Bmp8a, Bnc2, Bsx, C1ql1, C1ql2, C1qtnf4, C2cd4b, Ca10, Ca7, Cabp7, Cacna1i, Cacna2d2, Cadm3, Cadps, Calcr, Camkk1, Cartpt,
Casz1, Cbln1, Cbln4, Ccdc85a, Ccdc92b, Cckbr, Ccn5, Ccno, Cdh11, Cdh22, Cdh8, Cdhr1, Cdk5r2, Cdkn1a, Cds1, Cdx2, Celsr1, Celsr3, Cfap65, Chrdl2, Chrna4, Chrna5, Chst8, Cimip3, Ckmt1,
Cldn23, Cldn7, Clgn, Clstn2, Cnnm1, Cntn2, Cobl, Coch, Col13a1, Col14a1, Col15a1, Col27a1, Colec12, Cpeb1, Cplx1, Cpne5, Cpz, Crabp1, Crb3, Crh, Crhr1, Crtac1, Cryba2, Csmd1, Cstdc2,
Cxcl12, Cxcl14, Cxcr4, Cyp26a1, Cyp2s1, Cysrt1, D430041D05Rik, D930020B18Rik, Dact2, Dbx1, Degs2, Disp3, Dlgap2, Dlk2, Dll4, Dlx3, Dlx5, Dmbx1, Dmrt1, Dmrt2, Dmrt3, Dock8, Dok4, Dpp10, Drd2,
Dscaml1, Ecel1, Egflam, Egr4, Eif4e3, Elavl3, Elfn1, Elmod1, Emx1, Eomes, Epb41l1, Epha10, Epha2, Epha8, Erbb3, Esrp1, Esrrb, Etnk2, Eva1a, Evx1, Evx2, Fam163b, Fam78a, Fam89a, Fbll1,
Fbxo43, Fev, Fezf2, Ffar4, Fgf11, Fgf14, Fgf15, Fgf3, Fgf4, Fgf5, Fgf8, Fgf9, Fhl2, Fibcd1, Flii, Flt1, Flt3, Foxb1, Foxb2, Foxc2, Foxd3, Foxd4, Foxe1, Foxe3, Foxf1,
Foxf2, Foxg1, Foxl1, Foxn4, Foxo6, Foxq1, Frmd5, Fstl4, Fxyd7, Fzr1, Gabbr2, Gabra4, Gabra5, Gabrd, Gabrg3, Gad1, Galnt13, Galnt14, Galr3, Gata2, Gata5, Gata6, Gbx1, Gch1, Gchfr,
Gdf6, Gdnf, Gfi1, Ghsr, Gja3, Gjb2, Gjd2, Gjd3, Gm7276, Gnal, Gnas, Gng8, Gpat3, Gpc5, Gpr139, Gpr27, Gpr37, Gpr45, Gpr6, Gpr88, Gprc5c, Grem1, Grik3, Grin1, Grin2b,
Grm7, Gsdma2, Gsx1, Gsx2, H2-T3, Hck, Hcn1, Hcn2, Hcn4, Hcrtr1, Hecw1, Hecw2, Helt, Hes2, Hmx1, Hmx2, Hmx3, Hnf1b, Hoxa10, Hoxa11, Hoxa13, Hoxa9, Hoxb1, Hoxb13, Hoxb2,
Hoxb3, Hoxb4, Hoxb5, Hoxb6, Hoxb7, Hoxb8, Hoxb9, Hoxc10, Hoxc11, Hoxc12, Hoxc13, Hoxc4, Hoxc5, Hoxc6, Hoxc8, Hoxc9, Hoxd1, Hoxd10, Hoxd11, Hoxd13, Hoxd9, Hpcal4, Hr, Hrh3, Hrk,
Hs3st3a1, Hs3st6, Htr1a, Htr7, Ica1l, Igf2bp1, Igf2bp2, Igfbpl1, Igsf21, Ihh, Ikzf1, Ikzf3, Il11, Ina, Insm2, Iqsec3, Irf5, Isl1, Islr2, Itga3, Jag2, Jhy, Jph1, Jph3, Kcna1,
Kcna3, Kcna7, Kcnc4, Kcng3, Kcnh1, Kcnh3, Kcnj4, Kcnk1, Kcnk12, Kcnk15, Kcnk3, Kcnk6, Kcnk9, Kcnma1, Kcnq1, Kcnq2, Kcns2, Kcns3, Kctd8, Kdelr3, Khdrbs2, Kif26b, Kif5c, Kirrel2, Klhdc8a,
Mafa, Kndc1, Krt77, Lad1, Lama1, Lbx1, Lemd1, Lhx5, Lhx6, Lhx8, Lin28a, Lin28b, Lipg, Tbx1, Llgl2, Lmx1a, Lrat, Lrfn5, Lsr, Ltbp3, Ly6h, Mal2, Map3k9, Mapk8ip2, Mast1,
Matn1, Mcidas, Megf11, Mesp1, Mixl1, Mlph, Mmp24, Mnx1, Mpped1, Mroh5, Mrtfa, Msc, Msx2, Msx3, Myo1d, Myrip, N28178, Ndrg1, Nefh, Nefl, Nefm, Nell1, Neurod2, Neurog1, Neurog2,
Neurog3, Nfatc2, Ngfr, Nkx2-1, Nkx2-3, Nkx2-4, Nkx6-1, Nlrp6, Nmnat2, Nog, Notum, Npas1, Npas2, Nppc, Npr3, Nptxr, Nrarp, Ntng1, Nxph2, Nxph3, Nxph4, Oaf, Ocln, Onecut3, Oprd1,
Or13c3, Or9s14, Or9s15, Otop1, Otp, Ovol1, Ovol2, P2ry2, P4ha2, Panx2, Pappa, Paqr9, Pard6b, Pax1, Pax2, Pax3, Pax7, Pcdh8, Pcsk2, Pde4a, Pdgfb, Pdhx, Penk, Pgbd5, Pgr,
Phlda2, Pitpnm3, Pitx1, Pitx2, Plag1, Pld5, Plekhg3, Plk5, Pltp, Plxdc1, Plxna4, Podn, Pou2af1, Pou2f3, Pou4f2, Pou4f3, Pou6f1, Ppm1n, Ppp2r2c, Prdm13, Prdm16, Prdm6, Prelp, Prkcz, Prmt8,
Prok2, Prokr2, Prph, Prxl2b, Psmb9, Ptf1a, Ptger3, Ptger4, Ptgfrn, Pth1r, Pth2, Ptpn5, Ptprn, Ptprn2, Ptprt, Ptpru, Pvalb, Pyy, Rab11fip1, Rab11fip4, Rab20, Rab37, Ralyl, Rap1gap2, Rasgef1b,
Rasgef1c, Rasgrf1, Rassf5, Rbfox3, Reln, Ren1, Ren2, Ret, Rgs6, Rgs8, Rgs9bp, Ripk4, Rnf152, Rnf224, Rp1, Rprml, Rspo1, Rspo2, Rtbdn, Rtn4r, Rxfp3, Rxrg, Ryr2, S1pr5, Sall4,
Samd12, Satb1, Scn4b, Scn5a, Scnn1g, Scrt1, Scube1, Scube3, Sema7a, Serinc2, Sfi1, Sfrp1, Sfrp5, Sgpp2, Sh2d3c, Sh3rf3, Shh, Shisa6, Sigirr, Sim1, Sim2, Six2, Six6, Skap1, Skor1,
Slc12a5, Slc17a6, Slc18a3, Slc22a3, Slc24a2, Slc24a4, Slc26a4, Slc30a10, Slc30a3, Slc35d3, Slc35f2, Slc38a4, Slc40a1, Slc60a1, Slc6a15, Slc6a17, Slc6a20a, Slc6a3, Slc6a5, Slc7a14, Slc9a2, Slco4c1, Slit2, Smad6, Smoc2,
Snai3, Snhg11, Sntb1, Sntg1, Sorcs3, Sowahb, Sox1, Sox17, Sox18, Sp8, Spata2l, Spint1, Spint5, Spire2, Sptbn2, Srcin1, St6gal2, St8sia2, St8sia3, St8sia5, St8sia6, Stac2, Stbd1, Stk32c, Stmn2,
Stum, Stx3, Stxbp2, Stxbp5l, Sult4a1, Synm, Syt12, Syt14, Syt2, T, Tacr1, Tbx21, Tbx3, Tcerg1l, Tcf15, Tcfl5, Tdrp, Tead4, Tenm4, Tesc, Tfap2a, Tfap2b, Tfap2c, Tfap2d, Tgfb1,
Tlx1, Tlx2, Tlx3, Tmem130, Tmem132e, Tmem151a, Tmem163, Tmem181a, TMEM28, Tmem91, Tmtc4, Tnfrsf11a, Tnfrsf1b, Trnp1, Trp73, Trpc6, Tspan18, Ttll6, Tub, Tuba4a, Ucn, Unc5a, Unc5d, Uncx, Utf1,
Vat1l, Vax1, Vdr, Vgf, Vgll2, Vipr1, Vstm2b, Vstm2l, Vsx1, Vwa2, Wnk2, Wnt1, Wnt10a, Wnt11, Wnt3a, Wnt4, Wnt6, Wnt9a, Wnt9b, Wscd2, Xkr4, Xkr5, Xkr7, Zfp296, Zfp536
